Gene list: microtubule end (GO:1990752)
Species: Caenorhabditis elegans
Database: WormEnrichr library GO Cellular Component GeneRIF Predicted zscore
Set type: genes predicted for the term from their co-expression with genes already linked to it

Genes (200):
rmh-1, ztf-20, let-363, npp-10, klp-7, M04F3.5, rtel-1, ZK688.5, him-1, ppm-1.D, bltp-2, unc-40, smc-4, let-765, F54B3.1, nos-1, chk-2, tebp-2, Y35H6.3, picd-1, Y50D7A.8, rrf-3, arid-1, ama-1, eel-1,
him-6, hrde-1, herd-1, rbc-2, mel-28, vps-15, inpp-4B, top-3B, T24B8.7, viln-1, vps-50, gex-3, duo-1, npp-14, dip-2, C50F2.2, daf-2, xpf-1, vab-1, cls-2, chc-1, hum-2, mtm-10, znf-236, btf-1,
par-4, uba-2, slmp-1, taf-6.2, hcp-4, ubr-4, trr-1, nmy-2, ints-2, unc-71, F41H10.3, hcp-2, pid-5, athp-1, vps-11, dock-11, hrpu-1, tat-3, gsox-1, prp-8, sinh-1, klp-19, magu-1, K06B9.4, adpr-1,
depd-5, spd-1, scc-3, morc-1, cin-4, pole-1, nefr-1, rod-1, lat-1, top-2, maph-1.3, Y75B8A.13, zyg-9, set-16, met-2, nhl-2, gcn-2, phkb-1, lin-13, D1044.6, cnk-1, ints-1, B0511.12, egg-6, mig-38,
npp-6, smc-6, usp-48, dna-2, sin-3, pis-1, jmjd-4, R119.1, C09D4.4, Y53F4B.9, rga-4, lst-6, sep-1, npp-21, atl-1, scc-2, aspm-1, snrp-200, mel-11, glp-1, prg-1, Y79H2A.3, Y41D4B.4, lin-36, znfx-1,
ZK809.5, egg-4, F54E12.2, sas-1, heri-1, let-711, dog-1, Y56A3A.16, mrck-1, ubr-1, atm-1, memi-1, msh-6, lin-49, tbcd-1, apc-1, puf-10, citk-2, rig-4, set-9, npp-3, hcp-1, taf-2, rga-3, ubr-5,
Y52B11A.11, tra-2, ani-1, F01G4.4, M03C11.3, attf-3, mask-1, hmp-2, pqn-87, H05L14.2, K12D12.5, lrg-1, tbc-9, sax-7, smc-3, rin-1, polq-1, emb-5, smgl-1, C32D5.10, ssl-1, icp-1, cmtr-1, klp-18, dcaf-1,
rpi-2, phka-1, C14B1.7, egg-5, scpr-1, dgk-4, scc-1, wrn-1, klp-10, let-99, lin-5, par-3, snf-6, ecps-1, Y48G1C.8, hecd-1, R10H10.7, mep-1, mut-7, mdt-17, cip-2A, apc-17, maph-1.2, Y71G12B.13, clk-2
